TG(22:2(13Z,16Z)/22:6(4Z,7Z,10Z,13Z,16Z,19Z)/18:3(9Z,12Z,15Z))
Homo sapiens, Harmonizome dataset HMDB Metabolites of Enzymes

Link: http://www.hmdb.ca/metabolites/HMDB54624
Set type: metabolite
Association: protein-metabolite associations by manual literature curation
Measurement: association by literature curation

Genes (34):
APOA1, APOA4, APOA5, APOB, APOC3, APOE, CD36, CEL, CES1, CETP, CPT1A, CPT1B, CPT2, DGAT1, DGAT2, LIPA, LIPC, LIPE, LIPF, LIPG, LPL, MGLL, MOGAT1, MOGAT2, MOGAT3,
MTTP, P4HB, PLB1, PNLIP, PNLIPRP1, PNLIPRP2, PNPLA3, PNPLA4, SLC27A1
